Organism: Homo sapiens
Source: KEA3, PhosphoNetworks.rawKSI library
Content: substrates found on protein microarrays (PhosphoNetworks)

Substrates (37):
ABI2, AGO2, CAMKK1, CHEK1, CRY1, CSRP3, CTTN, E2F3, EIF2AK1, EIF4A2, ERCC6L, FGR, GAS7, GPBP1L1, GRK5, HIRIP3, HSFY1, MAPK7, MLX, MT-CO1, MTA1, MYRF, NEUROD1, NFATC4, NOL7,
OLIG3, PDS5A, POLK, PRIM2, RAD51, RBM46, RNASEH2C, RNF122, SARS1, STON1, UHMK1, ZHX1

Kinase: MAP3K8 (mitogen-activated protein kinase kinase kinase 8)
